Organism: Mus musculus
Source: MSigDB 2026.2.Mm, Mammalian Phenotype Ontology

Members (19):
Mtap, Apoe, Tusc2, Pex1, Adm, Tk1, Lpo, Tgfb1, Ssbp2, Klf15, Pip, Zfp36, Fas, Lat, Timp3, Chd2, Ifngr1, Fbn1, Il1rn

Set: MP_BLOOD_VESSEL_INFLAMMATION
local accumulation of fluid, plasma proteins, and leukocytes in a blood vessel
Exact source: MP:0001863
